# NELFE (part 3 of 4)

Organism: Homo sapiens
Source: Harmonizome dataset ENCODE Transcription Factor Targets
Set type: transcription factor
Association: target gene-transcription factor associations by binding of transcription factor near transcription start site of gene
Measurement: transcription factor DNA-binding by ChIP-seq

negative elongation factor complex member E. The protein encoded by this gene is part of a complex termed negative elongation factor (NELF) which represses RNA polymerase II transcript elongation. This protein bears similarity to nuclear RNA-binding proteins; however, it has not been demonstrated that this protein binds RNA. The protein contains a tract of alternating basic and acidic residues, largely arginine (R) and aspartic acid (D). The gene localizes to the major histocompatibility complex (MHC) class III region on chromosome 6. [provided by RefSeq, Jul 2008] (NCBI Entrez Gene Database, 7936)

Genes, continued:
SPATA17, PMPCA, CPNE1, AFDN, UFD1, RAC1, USF2, FAM3C, SLC25A38, RBM18, DENND6B, LRP2BP, TP63, GOPC, BOP1, FOXM1, SEMA5A, CLASP2, MAP3K2, MED27, SIGLEC10, TMEM25, MUM1, ZRSR2P1, TFB1M,
NADSYN1, IGF2BP3, ATF3, POM121, TTYH3, LYRM1, PET100, LSG1, YBEY, FASTKD2, SAC3D1, SHMT2, KCTD20, PARPBP, MVK, TTC16, KDM6B, SORBS1, SYNGR2, RHOG, SMIM7, DPH1, CIAO3, SETDB2, GALNS,
GRHL1, PON3, TMBIM6, EMD, RBCK1, NXF1, CCNG1, USP51, CSF2RB, HDDC3, ACYP1, NDST1, RCSD1, REEP3, FBXO6, LRRC15, SPRTN, HMGN3, RIOK1, MRPL32, GGA1, DNAJB6, CXorf38, CREB3L2, PLCL2,
ANO6, SPR, GTF2H3, AHR, CCT2, RABGAP1, GPR108, AASDHPPT, PFKL, HM13, MTMR10, PCIF1, HNRNPA3, MAN1C1, SEC24A, BICDL2, ZNF106, NDUFB9, RPE, PHTF1, VPREB1, HMBS, MST1, TBC1D22B, MPC2,
OR51B5, WDR36, KCTD5, TEX30, RAPGEF3, MID1IP1, CLIC4, MREG, TAF1, BRD2, GNB4, DDX19A, TGIF2, TRADD, RPS9, TMEM234, SKA2, SNRPC, E2F3, YTHDC2, FGD1, HAUS2, STARD3NL, TRAPPC2, QKI,
EIF2AK2, AKAP8L, FAM222B, CLRN2, RABGAP1L, ZNF398, SLC12A2, TADA2B, ZFP90, RPF1, CHAMP1, TMEM231, THUMPD1, RSL1D1, IL9R, MRPS21, FAAP20, ASAH1, H2BC15, KLHL28, CLUH, MIF, XPO5, MLYCD, PI4KB,
FAM241A, CWC15, BABAM2, FANCB, PKMYT1, MRPS31, NDRG3, IL10, MAZ, BET1, PPM1H, SEC22A, PIP4K2B, TSR2, SYNCRIP, ENPP1, C6orf141, ABCF3, IZUMO4, TOMM6, QARS, UBL4A, ZNF768, RUBCNL, SIAE,
MYCBP2, SH3BP1, MAP3K5, MED15, MGST3, LGR4, MAT2B, SNORD15A, ZNF251, SLC25A43, SMAD7, PAM16, SEC16B, TMEM260, NPPC, RAB24, STAT5A, BTBD19, LIMD2, TARBP1, DCLRE1A, TIA1, EBP, NEURL4, B3GAT3,
SNHG12, FYTTD1, WRN, INF2, MRPL16, TIMM17A, TRAF4, YRDC, STIM1, TIMM8B, MRPS33, RPL18A, LETMD1, SEMA4D, COQ7, ZNF407, RNGTT, ANKRD28, SEM1, HOMER1, METTL16, PPP2CA, TSSK6, MED21, PLA2G6,
CCDC9B, SNRPD3, ADAM3A, KRT222, ABHD4, HAGHL, TLCD1, SRPRB, ALKBH5, FANCA, SIRT7, PTMA, FMN2, TAPBPL, PSAP, CFAP68, TTK, NFKB2, GLOD4, STRIP1, TIRAP, LDLRAD3, KLHDC8B, ZBTB11, PIK3C2A,
ABHD14A, STRN, CUTC, PCBP2, HEMK2, CLTA, DCTPP1, TBC1D10C, BMPR1A, BRD7, TBCB, MXI1, KIF2C, SLC33A1, ITGB3BP, SH2B2, MXD3, ARHGDIG, ICMT, WIPF2, RNF11, THOC7, ANKRD35, CPT1C, TXLNB,
FBXO46, TNKS, KIAA0586, NAB1, BEND3, MRI1, PHC3, CLYBL, URB1, HMMR, GUF1, LRP6, HEATR5A, AKNA, TTC7A, ZNF329, AKR7A2, MVB12B, HDAC2, TSHR, LY6D, MLLT1, EEF1E1, NUPR1, ZNF438,
UTP14C, ING2, PLXNC1, LIPG, KIF23, C8orf58, RPL22L1, TTC38, MIR99B, TSTD3P, KEL, FZD7, ATP9B, TPR, PHKA1, CA1, SLC35B2, NRP2, COTL1, ZSCAN10, MTTP, TMEM60, PGAP6, GSK3B, NBR1,
FLNB, CHPF, ZNG1A, CTR9, RBM15B, GGNBP1, MIER1, MUTYH, C11orf86, HACE1, CPLANE2, PHF7, POP4, CHD1, SCARB1, ZNF428, ARMCX3, RAB11FIP1, VAMP2, ZFYVE27, SLC7A5, ANAPC15, TBL2, EIF1, ELF3,
ZNF761, MICAL1, F8A1, TUBB, SDCBP, ZBTB14, TBC1D25, CCP110, CORO1A, TMEM250, LOC100505767, CIAO1, EAF2, STEEP1, RPL30, BUB1, CUTA, ANP32E, OAT, CD180, SNX2, PDXDC1, LST1, HLA-DOB, STX7,
GLRX2, ZFP62, PFDN2, DHRS3, ITPRIPL2, VPS37D, ASPSCR1, IRF2BP2, DLEC1, VANGL2, SMG9, LTN1, ZNF292, SPDYA, ECHDC3, MTPN, TEX9, EDEM2, NAXD, SIVA1, SEC13, MIR499A, FBXL12, LMOD3, SLC25A42,
HPS4, OXSR1, MZT2A, RABGGTB, SERGEF, EXOSC4, FKBP1A, IQGAP2, PTPA, PYCR3, MARCHF3, FOCAD, BPNT2, COL9A2, SLC11A2, PRR14, STOX1, ATF2, AGBL5, BIN3, WDR7, CREBZF, CLPX, RPL17, TPST2,
DANCR, CD44, IL4R, SNORD2, FAM168A, EPN1, KAT2B, STARD6, RNF24, AKR1E2, MRPL20, DEK, TFDP1, ZBTB3, CCDC177, GGCX, EMILIN2, CFAP210, PIDD1, MIS18A, JAGN1, TPRA1, HUS1B, TLK1, DDX11,
EME1, LRR1, FBXO8, PLCB1, CLDN25, C17orf107, GEMIN4, DUS4L, PGP, NR1D1, WDR47, CEBPA, HAPSTR1, RNF25, DDX10, NAA35, CFAP77, SKIDA1, NOL4L, SLAIN1, TMUB1, CBR4, KIF1B, SHISA8, PRKCSH,
ARHGAP21, DOK3, CAMLG, RFLNB, MYCBP, EIF4E, ADPGK, AP5B1, ECHDC2, TIGAR, EXOC3, H2BC21, MEAF6, NR1D2, ZFP69, LMO4, PDCD11, DUSP2, KLHL10, HERC2, REEP5, CEP57L1, RPSA, PTPN3, CD79B,
POLDIP2, HSPBAP1, SVBP, NTAN1, CAPN2, C8orf33, EFTUD2, VMP1, PLP2, MIEF2, KCNB1, UTY, GGT7, GPR157, DAP, DNAJB9, CLASP1, RMP64, GPN2, NSRP1, IDUA, WNT9A, ATP11A, EIF4A3, LAMP2,
TRIM13, LEMD2, CTSS, TASOR, GMPPB, RHEBL1, TSPAN4, OXLD1, BBOF1, NDUFAF4, SCFD2, SNORA70, ZNF512, PSMD13, CNDP2, IFT52, NDUFB2, QSOX1, FARP1, H4C11, ADGRL1, LRRC75A, FOXK1, JMY, NEU1,
SNORA3A, RBM27, RENBP, ZC3H6, CEP55, PRIM2, OAZ2, UBE2H, EPRS1, PCNX3, MIR5100, KLC1, TFB2M, EMC3, ZFP30, PXMP2, RELB, KLHL20, CPLANE1, C3orf38, WDFY3, NUDCD1, TMEM169, PSME3IP1, WSB1,
COASY, TUBE1, UBA5, ATF5, XPNPEP1, WNT6, BMPR2, SNORD33, BDNF-AS, DGCR2, BTBD7, SEPTIN10, UBE2S, RIMOC1, TMEM198, THOC1, DHDH, OGDH, PSMG2, BRD10, SF3B2, MAP10, GRN, GSPT1, SLC37A1,
NDRG2, RAD51AP1, PHF12, MAN2B2, SGPL1, PKD1, TSLIG2, ACTN1, SLC30A4, TMBIM1, PRXL2B, ESCO1, TMEM184B, FFAR1, ANXA11, RPS16, PHF21B, TSR1, HES2, PPP1R7, SLC35C1, HNRNPAB, SOD2, MAEA, SNAPC4,
OTUD3, PACRGL, NUP42, LRRC41, NUDCD2, FBXO47, FGGY, GIMAP5, KIAA0930, MAPKBP1, PEX2, CISD2, TRMT10C, WASHC4, SLC12A7, AMIGO2, ILF3, EXOC4, RPL10, LMNTD2, KASH5, TVP23B, DDX3Y, CTDSPL2, RNF186,
MSANTD2, PPP1R3E, PAIP2B, EDEM1, TMED10, SLC9A1, HMGN5, RGS12, PAFAH1B3, ITCH, SLC25A32, CRTC3, IMPA1, SLC60A1, CLCC1, LRRC73, SMPD1, ZER1, RILPL2, DDX28, MAF1, WDCP, MDN1, RAB22A, NAXE,
PDE4A, CCR7, RPN1, GJA1, TIFAB, MGA, SLC26A11, CROCC, HSP90B1, POLR1C, RPAP3, CERK, IRS2, NDUFAF3, LAMC1, ZNF394, PCNX4, RAB3GAP1, PTEN, ORAI3, ANAPC4, ENOPH1, SLC19A2, CCDC66, SLC30A7,
PHACTR4, HEXD, FAAP100, CHMP4B, FBXW11, CYCS, ZFP36, FGFBP3, OPTN, FANCD2, ZSCAN26, FAM53B, NUTF2, TSC22D4, AS3MT, ZHX3, GFI1B, SMIM11, HROB, SEC22C, PARK7, ZNF471, ANTXR2, PDCD10, DHX8,
CDC40, SLC61A1, SUGT1, MAK16, PRRT1, LYRM7, CDH26, MTRF1, POC5, NCK1, PIGS, TUBB2A, ITPR2, NGFR, IP6K3, PTPRCAP, TMEM79, PLEC, DHRS7B, OSBP, SPATA13, TP53I13, KNL1, CSE1L, MTFMT,
TRIM35, SEC61A2, MVD, IFITM3, NUAK1, PSRC1, MTHFSD, G6PD, CUL3, RANGAP1, POLN, DENND2D, RARS2, ABI3, PUF60, SELENOI, PTPRA, MNS1, ZNF511, GADD45A, SHANK3, DNAJC7, C6orf120, ABHD16B, SLC35E4,
RTN4, GRHPR, PTCD1, TIGD2, PRKN, RBAK, N4BP2L1, ZW10, TMA7, TNFRSF13C, CD2BP2, FDFT1, TMEM229B, OTULIN, PLAU, GFPT1, CSTA, AKR1A1, SPC24, TCTA, CD19, SPATS2, S100A14, FAM50A, DHRS11,
SNAP29, ROM1, MRPL54, CFAP100, NPHP3, POLR1HASP, RBM15, MAP4K3, TCF3, FAM120C, UBE2D3, CYRIA, MYO9B, MX2, TTC27, TBC1D17, KCTD12, RGL2, SUPT4H1, NISCH, CAPRIN2, PHETA2, M6PR, TRAPPC6A, TM6SF1,
RWDD1, CDK5RAP2, TMEM87B, FHL3, KLHDC3, TMEM218, CDKN2C, RAB12, RHOBTB2, TELO2, CDC16, MTCL2, DNPH1, ZKSCAN7, MRPL2, ACBD4, PIGH, FIZ1, ZNF346, USP36, CCDC62, BSG, RNASET2, TSG101, CDK17,
PKLR, ATP5PF, SPTSSA, OSER1, MAP1A, CALM2, CSHL1, STX18, SNORD42A, YIPF1, ALG2, MBLAC1, ACSS2, PAOX, SYAP1, REST, PDK1, DPCD, MTRR, ANKRA2, TBCE, DMTF1, CDC73, GNPAT, CUEDC2,
H1-2, SNX22, CEP43, STRA13, RAB3IP, FABP5, BTK, TMC8, CYBA, HNRNPD, NCAPH2, TEP1, HARS2, DEF6, WDR45, SNORD58B, PRDX1, RNF215, BEND5, PPP2CB, CFL1, YIPF3, TMEM63A, AP2A2, SLC30A9,
RAD9B, AKR1B10, RPS20, CSRNP2, EFR3A, MYLIP, RPP30, SURF2, ZNF93, CTSB, PACSIN3, SUB1, BBS5, ATAT1, LRRC27, MYO5A, AP3S2, MBD1, SNF8, KLF3, NDUFB5, CD38, CREBL2, VASP, TSC22D2,
AKAP13, PCDHGA12, DGLUCY, NDUFA9, DDX18, VHL, SP110, ACTL6A, TMEM216, RCN1, HNRNPR, CLCN5, RPS10, FOSB, ASNS, TTC1, RIC1, RANGRF, TTBK2, STOML1, PANK3, FKTN, BTD, UBA7, EDC4,
ATG14, CNIH4, USB1, OTUB1, RRM1, CAPN7, ZNF770, H3C3, PCMTD1, OPA1, NECAP2, RBM19, MMS19, NELFE, DYNC2I1, CCDC83, PHF23, THBS3, PTAFR, DNAI4, IGFALS, ADAMTS13, PAPOLA, PTPN1, PRKD2,
PEPD, ARAP3, RWDD3, TRDMT1, PIK3CG, PLPP2, PACSIN1, UBE2L3, CEP85L, LSM7, RECQL, MISO1, H2AC8, ZZZ3, NUDT16L1, PPAN, DNAJC19, MACIR, ALG11, PRORP, RUSF1, MYG1, RBM17, MANBAL, APAF1,
UBE2A, MAFF, TUBG1, HECTD4, TMEM65, MITF, TTC21A, STOM, ARTN, HNRNPDL, FBXO33, SFR1, TEDC1, ABCF2, THTPA, CCDC71L, CCDC88C, U2AF1, HMGCL, POLR3F, MAPK1, ANKRD11, STIL, SLC25A46, PSMD9,
SNX33, SIK2, EIF4G2, NACC2, ICAM1, SV2A, TSPAN5, CRLF2, RNASEL, FAM120B, VPS11, SOS1, STAMBPL1, NSUN4, ISG20, DUT, RBM38, CARF, NAP1L4, TPRKB, MTCH1, DNAAF2, YME1L1, ZSCAN20, HSPE1,
ANAPC11, NIPBL, KLHL11, SLC3A2, ARID4A, FTSJ1, MED4, CRTC1, H2AZ2, INHBA, ZFP1, COG2, SUOX, RBX1, FARSA, TMX2, SNORA52, AGTPBP1, CRYZL1, HDAC10, TRMT1, EMP3, IFI35, KIF14, BRIP1,
ZMYM5, DHX9, ACP1, BORCS6, HNRNPUL2, ZIC5, HIC1, NHP2, DCAF7, TDRD9, COPZ2, ARL16, PRAG1, AGPAT3, SSBP3, DYRK1A, HARS1, ATP5MJ, RRP12, NUP62, RYBP, S1PR3, U2AF2, CTU1, YWHAQ,
SQSTM1, ORMDL2, CFDP1, SIN3A, IMMP1L, NEDD8, AFAP1, MFSD2A, MNMIP1, ELK1, PNPLA7, NSMF, ZBTB37, EIF3B, PALD1, CSDE1, CLIC1, TBC1D32, TCEA1, PRMT3, PPP1R15B, CHAF1B, DTD2, GMNN, EHD4,
CCND3, SNCG, MED13L, SLC7A1, PRKAR2A, DCP1B, FBXO30, TBC1D8B, ERMARD, DDT, POLR3GL, LMNB1, PTPN23, SF3B6, RAMAC, PLEK, NMT1, UNC13A, YARS2, MTHFS, WDR75, GDPGP1, TRERF1, MAN2A2, FIG4,
IFT140, TECPR2, CPM, NFKBIL1, CLIC6, DKKL1, DUSP19, ATE1, ANAPC1, AMDHD2, RAB33B, YWHAE, HLA-G, HELLS, MEX3D, WDFY2, PURA, NDUFB4, RELA, TYW3, TRAPPC14, ZDHHC6, JTB, ZEB2, MRPS9,
TOP1MT, PGGHG, ZNF503, ARL5A, KDELR3, SEMA6B, TOR1AIP2, SCLY, PLK3, OFD1, SBF2, KDM4A, CNTNAP1, MINDY2, KCTD11, PSMC3, LTBP4, IER3, FKBP4, PPP3CA, RNASEH2A, SH2D3C, KIF1C, SACM1L, BAG4,
H2BC17, TMEM263, ACSL6, ACO1, RASL11B, TMED5, RMDN3, NAA25, INPPL1, C2orf69, UBE2Z, HSPA9, ZFAT, PSTPIP1, MFSD6, H2AC13, SYVN1, MROH2A, KANSL1L, ACSF3, DCTN3, FECH, CC2D1B, SUV39H2, TSKU,
EHD1, ETV6, SPATA7, OSGIN2, RAB14, LAP3, RHBDD1, STK24, CCR10, EID1, LIN54, MALSU1, GTF2A2, TRABD, KXD1, GTF2H2, SEPHS1, NEU3, PSMD6, USP53, ERG28, CYTH2, FAM151B, MYRF, CCAR1,
KATNAL2, MIR22, SLC52A2, UNC13D, EFNA1, PFN4, ZDHHC17, ENTR1, PSMA4, GDI1, ZC3H3, TRPV2, IRAK2, GLRX, LSM6, PIGN, CDK5, BAZ1A, TNFRSF12A, RPS6KA3, WDR82, SRM, TAF6, RAB42, TMEM106A,
FEZ2, NFS1, KDM1A, DCAF12, PLCG2, TPP2, THRAP3, CAPNS1, NDUFA1, ZC3H14, BLTP1, ALG9, IGHMBP2, TNFAIP2, HSD17B10, SNORA33, DCLK2, ZC3H10, XRCC3, ZMYND12, TNIP2, UHRF1, ZNF18, BTG2, KIFBP,
CENATAC, CLCN3, MFSD1, TBKBP1, ASCC3, RTCB, ATG13, LIN37, SLC7A6OS, GHITM, UBFD1, TALDO1, SLC44A1, CRELD2, RMND5A, ADAM10, TMEM63B, PURG, CHAF1A, PEX3, GALNT7, NT5E, MATR3, GOLT1B, TESMIN,
ELP2, ERCC6, PLEKHO1, TMEM125, GGNBP2, ZFP36L1, PITPNM1, SLC18A1, LRRC58, SPPL2A, TSPYL3, NDUFAF6, RLBP1, PTGR1, COLGALT1, FGF19, FLJ42351, MMAA, JMJD4, POC1A, PLEKHA2, CNOT10, ALKBH1, RPS26, SRSF4,
SIX1, PDHA1, BOLA1, ST7L, UBR3, GPR180, FAM133B, UBALD2, ARRB1, KCNC3, RNH1, HSDL1, TRAPPC10, LATS2, PRDM1, THEM6, SDHAF1, ZNF362, NF1, FBF1, CDCA4, LYN, USP28, MLH1, TUBA1B,
ATF1, PGAM1, FGFR3, CTBP1, SLC5A6, FOXP4, SLC2A5, SNORD96A, UBE2T, H2AC15, BIRC5, ABCA1, DNAJC25, USP24, CAMK1D, PIH1D2, USP6NL, SLC29A2, EPAS1, TSPAN18, EED, TIGIT, ZDHHC5, TOR4A, PRKCD,
PAWR, KBTBD8, KLHL27, OCEL1, SPRED2, GIGYF2, TMEM107, NUP188, LYSET, PSMD4, CCDC142, SRD5A1, ICA1L, PTP4A1, MAPT, RPL4, FIMP1, NME1, TNKS2, FLT3, SLC35G1, REV3L, HTATSF1, MCM6, BRD3,
OSTF1, B4GALT1, AP4B1, ANXA5, GATC, CDKN2AIP, AAGAB, ANGEL1, GPR153, FBXO9, ANKRD30BL, STX4, MCOLN1, HGSNAT, CHMP2A, ARHGAP11A, WDR70, ELOVL7, NDUFAB1, SLBP, UBTD2, HOXD4, CLDN6, MDP1, HPDL,
WDFY4, TAOK3, HSF2, RTTN, PPM1G, BNIP3, PTAR1, RNF103, NUP98, PDHB, CARNMT1, TAF12, LNPEP, DUSP28, DDX5, UNC50, GLIPR2, B2M, ASNSD1, KLHL26, PAG1, TACC1, TMEM175, SOAT2, MESD,
SMG6, RABIF, PIBF1, ITPR1, RAB5IF, FOSL2, EMC2, THAP1, DNAI7, DNAJC27, OPTC, ARL15, PLPP6, ASPH, RSRC2, RASD1, TGFBR2, CNTD1, FBXO28, TAB1, ATP1B3, ATP6V0A2, NLRX1, TGFB1, NXN,
FLYWCH1, ZHX1, SAP30L, P2RX4, EXOSC5, CDKN1B, SLFN12, UCK1, HDIP1, THRB, XK, CIBAR1, ZC3HAV1L, MAGEB3, MINDY1, ATXN7L3, SLC35A5, SNAPIN, LOC102288414, BLOC1S4, PRPS2, PADI3, COQ9, FANCF, RPL3,
ZNF32, WBP4, CENPU, SAXO2, CNOT8, CMAS, EMC1, POFUT2, TMEM14C, POLE2, ABHD2, UBAC1, IQCH, UBTF, UQCRFS1, RBM34, AGGF1, TEX10, YPEL5, ZUP1, HIC2, SAMSN1, NUP133, AKAP9, KBTBD4,
THOC3, SCN3A, TMED3, ZNF799, IQCK, COA6, MED20, DYNC1LI1, GORAB, DCPH1, TYSND1, C9orf72, DTNB, ATP5F1A, COX6B1, METTL2A, MKNK2, ARL8A, MCRIP2, FXYD5, KDM5B, SSR3, GPBP1, MRPL38, SLC9B2,
TEX13B, GTPBP4, RHOF, WDR46, BKGD, ADORA2B, RPA2, TGFB3, CLK3, P2RX3, CYSRT1, KLRB1, SNORD55, LIPA, NR2C2AP, ENOX2, MRPL13, TEX22, CAPN5, PPP4R1, ARL4A, KISS1R, DHX40, PPP4R3B, SMURF1,
GLRX3, FBXO34, CILK1, PARM1, NONO, OCRL, EXOSC9, TMEM42, TCP11X2, IFNAR2, CYTH3, UQCC5, UTP18, RAD1, LIX1L, DCAF11, MSL1, MPPE1, APTX, PSD, CAMTA1, RAD23A, BTBD2, ELP5, SBF1,
SLC20A1, LARP1B, CRB3, PHOSPHO1, CYB561D1, SNORD101, NFYB, CLEC2D, ADA, AP2M1, IRGQ, NUFIP2, ZCCHC3, KRAS, RNF17, SPTAN1, PCNP, SEC23B, RUSC2, RUFY1, PAK2, TRIM59, PDLIM5, RNF139, PPM1J,
DPH5, CNOT3, NXF2, GATM, MICOS13, HHEX, RPL27A, SLC71A1, ATP8A1, RPP14, PRAMEF8, CTDSP2, TRAF5, C2CD5, PTOV1, ITGB1BP1, C16orf54, HCLS1, NT5C3B, TRIM27, KRCC1, NOP9, AHSA2P, CIPC, ARL6IP4,
PWP2, VAPB, TOB1, MORC3, NUDC, GNG2, AK3, NIBAN2, MRM2, SNX8, RHOA, RMI1, ARFGAP1, LNX2, MRPS12, BLOC1S1, ZNF598, BATF3, KANSL2, TXNRD2, ADD3, MAPK7, COX19, WDR6, CDPF1,
RPL13, WDR44, PRXL2C, PLEKHA3, BAX, CLINT1, LZIC, TSC2, ATXN3, PKN3, DNAJC13, IER2, NDUFA6, ADAMTSL4, EIF5B, FRAT2, WASF1, UBXN4, TMEM109, RASGRP2, DBNL, DZANK1, MTPAP, PIK3C3, GSN,
ZNF667, QSER1, MTFR2, PEX12, ZDHHC13, GART, SRPK3, SNHG3, CBX8, DHX30, NAA50, SNORD48, ABTB1, NCDN, PPIL3, HSF2BP, CDC7, NOAZFP, GALNT11, SLC25A19, TTC23, KCNK5, RARS1, EDF1, P2RX1,
ZNF827, BEND6, PRDX4, SPPL3, MPZ, DPY19L4, UBE3A, HDAC3, APEX2, MIR26B, CLHC1, TAF5L, VPS53, ITPR3, MOCS2, RCN2, NARS1, TLR9, AFF4, RALGPS1, WDR76, MTX2, SRSF7, DCAF15, FANCG,
ZNF606, PPT2, NDC1, CASC3, KAT14, CDK2AP2, FAM114A2, EMC9, NAP1L2, C9orf40, STX6, RETSAT, RPS19BP1, TENT5C, DUSP9, EIF4A2, SLC31A1, ZMPSTE24, KGD4, PSTK, DTWD1, DENND5A, RTKN, C11orf58, AZIN2,
SLAMF6, ZGPAT, TAF10, DOLK, CD47, RANBP6, LGALS8, STRIP2, HIVEP1, FBXO36, TIMM9, ZNF248, STAG2, TCHP, PUS1, PGAP3, FOXJ1, PPT1, OSCAR, RHNO1, WNT7B, ZNF239, THEMIS2, NSMCE1, ANKRD44,
TAF9, PUS7, PIGL, KLF6, KDM3B, CKAP4, MRGPRE, TTC9C, PPP1R8, TDP1, ZBTB41, DISP2, MIR345, CSRP2, SFMBT1, ATAD5, HES6, EDA, TMX1, AK2, DEPDC5, HPSE, FAM43A, PVT1, SPATA2L,
RAB2A, CALCRL, APPL2, MIF4GD, SAP30BP, ZXDC, MTMR2, GCSAM, CEBPG, C20orf173, IMMP2L, TMOD3, MILR1, SPOP, S100PBP, RRAS, TMEM141, HARBI1, DNAI1, TLE5, YIPF4, DZIP3, NDUFAF8, PPP2R5A, SPTY2D1,
ANAPC5, CDK5RAP1, RILPL1, LRRC28, SGSM3, OAS1, FAM228B, EIF2B3, PHLDA3, DNAAF10, LIPT2, SNU13, PI4K2A, GOLGA5, PRRG4, BOD1, HSPA5, SMC4, RRP8, ACBD5, PDXP, EIF6, CYP20A1, SMARCC2, SLC12A4,
SNX15, KLHDC2, GLB1L, NFXL1, PRR11, RACGAP1, PLD6, EMG1, VIRMA, USP11, GLT8D1, SAMD10, ZMYND19, TSPAN9, SPSB1, RAF1, TPD52L2, METTL1, PSMB7, DCAF4, TAMALIN, LMF2, CCDC88B, IER5L, PPP2R1B,
PCNX1, GIMAP7, GIN1, HNRNPA0, XYLT2, SSBP1, DYNLT1, CEP72, TMTC3, YOD1, GLI1, ZNF142, HMOX2, BLOC1S6, PPP4R4, PTGES2, ATMIN, PPM1A, SLC27A1, ALKBH7, CLCN4, MARK4, PSMD5, LPCAT1, EWSR1,
MRPS35, CHAC2, REXO1, TM2D1, POLD3, LAMTOR5, HOXB13, FBXW4, MIER2, TNFRSF13B, FBXL9P, CFAP20, GRPEL2, RPAIN, GLYCTK, THAP4, CCDC25, MIR762, RBMX, WIPF1, UFC1, PLAGL2, RANBP1, LRIG2, QSOX2,
IL2RB, ZNF207, RRN3, MTERF4, HOXC9, H1-10, ERI1, COXFA4, NT5M, AIG1, HLA-DQA1, HAUS6, KIAA0825, P2RY6, CEP68, CTSO, POLQ, PPY, ZBTB33, CYB561, CAND2, SERTAD2, ANKRD9, NECTIN2, RPUSD1,
LAS1L, ATP1B2, SOCS7, FNTA, MX1, STX16, MARK3, RHOT1, H4C4, SNORD54, TNFAIP8, BSCL2, NAGK, AIM2, ZMAT2, RTKN2, LRRC42, HEG1, RAB34, IPO7, ATP5ME, MAPK6, CFAP74, GM2A, VCL,
SNORD26, HIF1AN, ATXN2L, SNRPA, ISOC1, HSPD1, EIF4G3, MAGEH1, MPHOSPH8, H4C13, RPL26, MTARC2, PSMB8, PGRMC1, FKBP11, ARAF, TEX2, TMSB10, LAPTM5, SDHA, MAPKAPK5, RBMX2, RPUSD4, RSPRY1, SRSF10,
GOSR1, SSU72, GPD2, VCF1, RNF5, BAG6, EEF1AKMT1, PPP6R3, CEBPB, CMSS1, ZNHIT3, LSP1, YIF1A, TRAPPC9, ZNF354C, MRPL14, KNTC1, NEK2, TMEM268, ATRN, RALGPS2, ABHD10, CDIN1, LONP1, SNN,
PHF11, ADGRB2, RNF38, ZNF445, THOC5, TBC1D19, ATXN7L3B, RPLP1, PDS5B, TMEM217, FBXO11, GPATCH11, GTPBP1, DCTN1, C8orf82, TERF2, LINS1, NUPR2, KATNAL1, H4C5, MRPL47, DDB1, PTPN18, RPL7, SUMO3,
FBXL3, DRC8, ACSS1, BHLHA15, MED29, RMND1, MAPK3, CEP128, ADRM1, SLC4A1AP, DNMT3B, CTPS1, CENPM, NCKIPSD, SLCO5A1, NUCB1, ADGRE5, DYM, COMMD8, SOD1, KCTD13, AK4, AREL1, MIR3912, SLC27A4,
PPP1CC, EDEM3, GNPDA1, TRAPPC12, SEPTIN1, ZDHHC23, DNAJC5, C8G, PRKX, NUCB2, PRRC2A, VPS28, NR3C2, ADPRM, IFT172, PDP2, RALY, HDHD5, TNK2, FBXL8, EXOC1, AMER1, TCP11, ABRAXAS1, H2BC12,
PIF1, NRCAM, HMGN2, CR1L, PCK2, CSNK1G2, PRPF6, ARHGAP4, H3C8, KYAT1, OPN3, AHCYL1, ZMYM1, CAPN10, RPL34, DIP2B, RRP1B, PKNOX1, H3C6, PARN, PIGU, PJVK, ANKLE2, CCNDBP1, APOO,
TMEM147, CROT, FKRP, CIP2A, LRRC56, FAM8A1, PRKAG1, ING1, TPGS1, LENG8, RNF34, NCOA4, RPL37A, GSK3A, S1PR1, TRIP10, CCL22, EFL1, DPF2, CD151, TMC6, ST6GALNAC3, H2AX, ATXN1L, SFPQ,
HDGFL2, ERLEC1, MYO1F, FSAF1, HSPB6, C1orf50, NUS1, MIER3, YIF1B, TRAF3, TCIRG1, NPTXR, CCNB1, SLC23A2, KLF5, SGSH, ZDHHC21, DMAC2, SLC25A17, CNPY3, SETD2, MPST, SNORD19, POMGNT1, PSENEN,
PDCD7, TUBA1A, NKAP, PHAF1, RAB43, QRSL1, PELI1, ZMIZ1, ATAD3A, ACAA1, TNRC6B, PIK3R2, NBEAL1, EEF1AKMT3, CENPF, NEURL2, AQR, MINPP1, RPL39, TSN, LRP10, IRAK1BP1, ABHD11, DHRS7, E4F1,
LACTB2, COPE, PYCR1, PBX3, IRAK1, STAT6, IFIT2, EPB41L5, MFAP3L, NAA38, COPS6, DNAH1, LMO7, ZNF276, LRRC14, AMZ2, MTMR3, DDX56, NDC80, NOC4L, TTLL7, CREB3, SNX18, SIMC1, ST8SIA5,
PRUNE1, LCA5, CLN6, PHF14, ST6GALNAC4, DECR1, MVB12A, IRAK4, HMGN1, DSN1, DIPK1A, MIMS1, DMAC2L, PCCB, ATAD2, PPP1R16A, ZNF526, ERH, VTA1, XAB2, ERCC6L2, GNAI3, COMMD1, SC5D, ITGAV,
FAM221B, RRBP1, INTS2, ACOT8, LNPK, VASH2, PSMD11, EIF1AD, NCAPD2, CSNK1G1, GATAD1, NDUFV3, DUSP3, CCSAP, FBXW7, PDAP1, STXBP2, PHC1, KNSTRN, MRPL36, ETFA, MMS22L, SPATA1, RXRA, PFN2,
UBTD1, CD81, SLC25A1, SMARCA5, GAS2L1, NFRKB, RAB1B, DDX25, ZPBP2, GTPBP6, MIR130A, UPRT, TBCK, SLC35H1, GCDH, AIP, LMBR1L, SSBP4, ARHGAP15, HEATR5B, UTP3, LYSMD1, ARHGAP24, TBC1D7, SYN3,
PMAIP1, CBR3, EXD2, SLC38A12, TRIR, CABIN1, ZNF219, NAIP, SEC61A1, ARHGAP18, POLR1G, ZNF250, GNPDA2, TMEM38B, SCAF1, ARAP2, DENND1C, NDUFA7, SEC61G, SCYL3, MDC1, TENT5A, NDUFS3, TULP4, GDPD5,
ATG4C, ARFGEF2, RNF214, PEX5, ZDHHC3, MCMBP, SDHAF3, MED31, AHCTF1, LONP2, ATP6V1E1, MAP3K7, RARA, HAUS4, KRIT1, G3BP2, ACAP1, LPXN, CAMKK2, DUS2, CNTROB, CAMK2G, SERF1A, MRPL57, MOB3A,
CAMKMT, BRME1, WHR1, PLEKHF1, AP4M1, TLCD3A, DYNLL1, KANSL1, PCBD2, SLC25A29, CBX5, ARRDC2, ZNF335, CENPS, BOD1L1, MADCAM1, ZNF24, ZNF595, STAMBP, PM20D2, SLC35E2A, SIK1, MEN1, ESYT1, ANKRD17,
ABHD6, ENGASE, DONSON, NAA15, DDX50, CHST11, KIAA1191, VPS41, PLCB2, COQ8A, SCD5, PPIL2, ELAC2, FAM117B, AGFG1, JUNB, CCDC40, METTL22, EIF3M, TMEM18, HOXC4, HSF1, MARF1, PLXNA1, RAI1,
SLC25A12, MEMO1, RPL11, NLGN2, ANGPTL6, MAML3, NAP1L1, EIF4EBP1, KIFC1, BCL3, GPT, G3BP1, DRAP1, LOC100630918, TMEM223, KDM2A, MOSPD1, MRPL24, SMS, SGCB, SIGMAR1, ERAP1, TLN1, CD68, ARID1B,
KLHL25, PLPP5, TMEM50B, PLEKHH2, MAPK8IP1, ASCL4, PGM1, VAMP5, TXNRD3, PPIG, COQ6, PCNT, IDNK, PIGW, NOA1, SLC39A14, DAPK3, SKP2, EEF1D, OSGIN1, CRYBG1, NDUFS1, CERCAM, CNBD2, ZNF729

Link: http://www.ncbi.nlm.nih.gov/gene/7936
